# hsa-miR-518a-3p

Organism: Homo sapiens
Source: ENCORI (starBase), predicted sites supported by Argonaute CLIP-seq

Targets (329):
WIPI2, FKBP5, TP53, HSPG2, ZDHHC21, GNAI2, PACS1, SCAF1, ARRDC3, MAP1B, PHACTR2, ATP2B2, COL5A1, LTBP2, QSER1, SATB2, NAT10, FRMD6, PALM2AKAP2, IFITM3, CDH13, PLXNA2, KLF3, ZER1, KPNA1,
SPRY1, QKI, NCEH1, MYADM, POSTN, CBX5, ACVR2A, GM2A, C1orf198, CUX1, IFITM2, APLP2, FLCN, SRSF11, TGOLN2, SRP54, SH3PXD2B, CTDSP2, SRPRA, PIM3, STK4, TRIM44, ERO1A, RHOA, POLR2M,
DDX6, CREB3L2, NAP1L1, AP000944.5, GIGYF1, HYOU1, ZFP36L1, H2AZ2, MAP7D2, RPS6KA3, ADAM19, ANK3, FSTL4, CPEB4, DICER1, TMBIM6, TACC1, BCL9L, SYNGR2, ZFPM1, AHRR, UBE2G1, TBC1D2B, ZNF445, CHD1,
NRGN, TNKS, APP, WTAP, UBE2I, STX17, CDC42EP2, UBL5, NID1, LATS2, ZNF711, ACTN4, RTF2, TSPO, SOCS4, PDPK1, SPRYD7, APOD, MEF2D, CHMP4B, PTPRG, ETS1, WDR26, EDN1, RBM8A,
SYNPO2L, SREK1IP1, UPF1, RCC2, ARHGAP23, SETX, GLCCI1, RAC1, MIDEAS, REV3L, MORF4L1, TP53INP1, BACE2, PLEKHA1, HMGB1, TENT5A, HIC2, CCNQ, AP1G1, MAFG, SYT11, TOMM6, RAB11FIP1, ATPAF1, RCOR1,
ZBTB7A, MED14, TPM4, MLLT10, BCL7A, ADAMTS1, NRP2, FAM43A, EIF4H, HK1, ZMIZ1, UCHL1, CBFB, LCLAT1, MAST3, HAS3, OGT, CSRP1, SPRYD3, YWHAG, INSR, CALY, TENM3, FRAT2, CHSY1,
PPFIA1, ICMT, NUP43, EIF2S1, UBE3C, CD59, ADAT2, CIPC, BIRC5, ZNF91, SMIM30, RRN3, LRP3, CLCN5, CDK2AP1, ZFAND6, AKAP11, YAP1, ZNF317, PANK1, ATP6V1E1, SRRM3, GID4, CCNL2, DAG1,
KIF11, PARD6B, DCUN1D1, RPS6KA2, LDLR, PIGQ, ACVR1B, ATXN7L3, IRAK2, ZNF282, ZNF460, SYNJ1, FOXC1, AL365205.1, ESRRA, HSPA12A, EXOSC3, SMCO4, SLC39A9, ACVR2B, TICRR, TIRAP, HSDL1, WNK1, DPP6,
UTP15, PDCD6-AHRR, PSME3, LAPTM5, NR1D2, NDRG3, WASF2, CAMSAP2, SEMA4D, TOR1B, VGLL4, MPZL1, STARD7, EIF1, TGFBR3, SOX7, MCAM, LAPTM4B, BLCAP, NACC2, HS6ST2, WASF3, ZNF106, SLC22A23, ST3GAL2,
RBBP8, PSAP, MAPK1, SSH1, TENT5C, CHN1, HOXA3, VAPB, EIF4EBP2, QDPR, SEPTIN11, TNRC6B, ERLEC1, FRMD4A, NSD1, KLHDC10, HDHD2, WDR1, MEF2C, CAV1, MAPK1IP1L, ARPC2, EGR1, METTL2A, SPPL2A,
FOXK1, NCAPD3, JUN, TSN, CLIC4, TBC1D20, YME1L1, SSH2, MYPN, CBS, FEZ1, GORASP1, AL049629.2, MBP, HIPK1, TOMM34, SIRPA, TCF3, MOCS2, LCP1, SNRNP200, CDKN2B, YLPM1, NIBAN2, E2F3,
PGM2L1, RANBP9, SOS2, PGRMC1, BRI3BP, C5orf15, BTBD3, RAB8B, RUNX2, TAB3, GNG12, TMPPE, GOLPH3L, CDH2, AC068831.6, ZNF264, APEX2, HOXA9, YTHDF1, PRC1, TOLLIP, ATG16L1, SUN1, SUMO3, LTAP1,
ZHX1, AC012254.2, PIP4K2A, POLE3, TNS1, RICTOR, TBC1D10B, GOSR1, HADH, CCND1, ETNK1, CDCP1, NAV2, ATP2B4, NKX2-2, ATXN7L1, STUB1, PTPRU, ALDH1A3, TEAD1, TBL1X, METTL21A, REPIN1, CCND2, ZNF714,
ZNF25, HOXC8, ACTR2, MTPN
